Organism: Mus musculus (genes given as human orthologs)
Source: Harmonizome dataset Allen Brain Atlas Adult Mouse Brain Tissue Gene Expression Profiles
Set type: tissue
Association: gene-tissue associations by differential expression of gene across tissues
Measurement: gene expression by in situ hybridization

High expression (500):
TEKT4, BBOF1, KLF8, SLC22A14, SSBP2, ZNF473, ZNF830, PIF1, ZFP92, THBS3, RPS6KA2, MBTD1, DIABLO, KLK9, TRUB1, IRAK4, EFNA1, MBLAC2, GCM2, SNRNP27, C10orf90, KLF14, ARAF, OR51I1, CHCT1,
EPB42, ASCC2, ANKFN1, SLC35E1, KIF23, WFS1, STRA8, MPST, KCNH6, KCNK18, FMC1, OVGP1, BCORL1, CZIB, PHC1, TBC1D13, FAM110C, SPG21, OTOF, MEAF6, CLDN14, NPAT, RGL1, TGM6, RBSN,
RPRD1A, FGF14, FZD10, TRAF1, SCML4, ULBP1, MERTK, OR11H6, STK26, PRRX1, IKZF3, DKC1, LANCL2, CYP3A5, TRIM35, PRR3, LPCAT3, KCNU1, SLC30A7, SLC15A1, ZNF667, ITGB2, SLC2A10, CRNKL1, TWF2,
CATSPERB, SOX8, CPS1, C11orf97, PGBD1, RUNX3, E2F3, RIOK3, VPS54, SERPINA6, CD80, PPP1R9A, GPR83, ROR1, OR7C2, HSBP1, ACSS3, ADRA2C, ANKZF1, TCEAL5, CEP55, EFNB1, WRNIP1, DDX27, GAS2L3,
ARHGAP19, INS, CSF3R, TMEM138, PPP1R1B, LSM6, FNDC3A, CFAP45, EIF2AK3, SNU13, ZNF76, BCL3, CRYZL1, MOCOS, MBD1, SLCO2B1, NIFK, NRAS, EPHX2, DRD2, PLXNA2, ADD2, SRA1, PTPDC1, NCF2,
GAL3ST4, EXD1, SMARCC1, MFSD8, CPNE5, SF3B5, ZNF280B, FLT3LG, PRKACB, LTV1, RASGRP2, KIF26A, RABGAP1L, GTF2A1, NAT14, RTP4, DLX6, RPL21, PSD, UBTF, TCTN3, MMRN1, QTRT1, STAG2, NXPH2,
RASEF, RPL7, DOCK10, PRPH2, SLK, VPS53, SMARCD3, COL7A1, LAG3, STK38, TMPRSS7, TEX10, PTPN6, TOMM70, BNC1, RAPGEF6, CDO1, THAP11, ELK3, XRCC6, NFU1, TCAF1, PRR15, TECTA, HELB,
ABHD15, SMO, PMEPA1, CPA3, MEGF10, HOXB3, PTBP3, LCMT1, NCF1, RPS6KA5, KPTN, ELAPOR1, SPG11, ZNF613, LIMD2, MSC, SLC35F3, ALKBH1, CD2BP2, CALML4, LMO7, P2RX7, NUDCD3, SDCCAG8, CLRN1,
XPO7, CFAP276, ZDHHC17, CD68, DEFB116, FAAP20, ADGRA2, DNAJB13, NXNL1, PDYN, KICS2, ADGRG7, DPY19L3, RPH3AL, AVEN, C16orf90, PNMT, CHCHD6, ARID4A, PEMT, KCNMB3, BANF1, TMED7, NOCT, PARD3,
NAGK, TMEM179B, RNASE6, GNA14, ARFIP1, FOXO1, FBXO46, PRR23A, BLNK, MAP2, USP4, H1-8, MPHOSPH6, SEH1L, MEGF6, AMBP, CLIP4, SSR3, ADORA2A, SYNDIG1L, CPB1, DRP2, AKAP1, EFS, CCDC63,
ARHGEF9, SLC75A1, LTN1, RCE1, DZIP1L, RCSD1, TMEM237, PON3, CAMK1G, GJB4, RGS9, LSS, POR, RARB, MED9, SIGLEC10, AP1S1, COX18, GAL3ST1, PLPPR1, SCN5A, ADCK1, PJA2, SNAI2, KCTD18,
MRPL37, HRAS, ANKLE2, SHPK, SORCS1, PPIC, ORMDL2, APOM, GHRL, STRN, HDAC2, SFTPA1, CDK11A, UPF3A, SLC12A9, GSTZ1, TRPC4AP, DRD1, LYPD1, TRMT2A, GABRA2, PDE10A, GEMIN4, NDEL1, ASH1L,
PTPRC, OXTR, GDF1, MINDY4, EXOC3L1, SPINK8, PLSCR3, ADGRB3, RRS1, IFT38, ADCY5, RGS2, FBXL20, MARCHF6, SLC35D3, ODAD3, RIC8B, LAMB3, ZNF560, FKBP1A, KIF11, GAD1, OR1B1, NPL, EIF3G,
GAPDHS, METTL21C, SLC25A26, FHIT, ADGRF3, RSPH4A, SELPLG, EXOC7, OTOR, TMEM221, USP51, PRKRIP1, INTS13, LRRC41, PENK, TXNDC9, HTT, CFAP65, ASXL3, LOC101928761, SH2D5, CNIH3, BCR, PIGA, MEX3A,
CCNO, RDH5, TEKT3, MEF2B, CHST1, SLC68A1, DHX34, KSR1, HGF, MLLT10, F5, OAF, FNDC4, MED30, LNX2, ACY3, PPP1R2, TAS1R2, BST1, MACIR, GRIA1, ABCB10, PCNA, PRP4K, F13A1,
GPR150, GMIP, ALCAM, C11orf96, LSM14B, UBE2E1, RCCD1, FEN1, NPC2, HDAC4, ELP4, HSD17B4, C2CD5, SBF2, JADE2, TACR1, CCDC187, MAMSTR, TRIQK, FSTL3, TPK1, GPRIN3, KCTD11, CMPK1, GNAL,
KLF5, EMX2, POLR2K, TBX19, CCDC157, TFDP1, TSNAX, ITGBL1, MTMR7, CHMP1B, CCDC154, NIBAN1, OTOS, COX7A1, PLA2G5, H2BC7, MORC1, RASD2, OR2T8, GPR88, IZUMO3, PTPN5, GLB1L3, ZC3H7B, MCAT,
PITX1, MEI1, TMEM72, TRAIP, LRRC1, ILF2, ABCA8, NSG2, HTR1B, COA5, YLPM1, CRACR2A, GRIPAP1, GPS2, MALT1, SLC36A3, TMEM263, AKR1C4, SPATA32, SULF1, SDHC, DDX54, RSPO2, RASGEF1A, RIMBP2,
LAX1, DMC1, METTL13, FGF17, SIKE1, SAMD12, COMMD4, RXFP2, IST1, ABL1, LOC102723545, CASK, CLK2, BORCS8, CDKN2A, F2RL1, OR52B2, ABCG8, FXYD1, SAMD7, HTR2B, CBR4, INSYN2A, MXD4, ATG16L1,
TET1, BDKRB2, GKN1, CWC22, LYZL1, MROH7, GAD2, KANK3, BACC1, JPH4, N4BP2L2, RYBP, C3, ANAPC16, AP4S1, TP53I11, ACVR2A, TP53BP2, ZNF518A, ACAA2, OR1L6, ZSWIM7, PINX1, MGMT, TIMM17A

Low expression (567):
MMP3, B3GNT5, IRX4, SLAIN2, DDX11, S100A4, SLC26A3, PLA2R1, HUS1, TRMT10A, PDIK1L, TPD52L3, TTLL12, LAMTOR3, IL15RA, DCUN1D4, ELMOD2, RBM48, RGMB, SALL4, MYH13, ANXA4, USP39, SRPRB, KLF15,
SCP2, PIGN, POU2F3, LRP2BP, COX7B, ZNF267, CD14, TRIM68, SPICE1, TEX47, CDC26, INTS4, MKRN3, ERC1, TSN, CASP9, PSMB10, KRTCAP3, OR10Q1, EPYC, TOMM40L, NOP9, NT5C1A, IBSP, KDM2B,
HAO1, FAM78B, IRF7, CDK2AP2, RAB38, TMEM89, ERMP1, MYC, IGHMBP2, ATRX, FAM170B, SOX15, SOX6, LOC102723899, CARMIL2, CLOCK, TTN, PEX13, NUBP2, UBQLNL, TSTD2, RAB33A, POLDIP2, RASIP1, FABP12,
IGBP1, VWDE, EMP3, CYB5D1, CDH12, CHTF18, SCRT2, CDKN2B, TPGS1, EIF2S2, HOXB6, ADAD2, PUS7L, RGS9BP, NCF4, REG1A, NECTIN1, VWCE, SMC1A, UBASH3A, FCRLA, UAP1, PTPN20, SULT2B1, LCTL,
INVS, CRLF2, PPP1R14D, PACSIN3, GPR65, CCDC9B, SPZ1, ASCC1, SFTPC, RAD51AP1, RPP30, BCLAF3, STAMBPL1, DECR1, UBXN2A, CNTN6, CDX4, PIK3CB, SLC7A6OS, EPHB3, HOXA10, LGSN, LATS1, PCDHAC1, OR52B4,
HIVEP1, MYF5, SLC17A2, COXFA4L2, CCNE2, PIK3C2G, OXA1L, TNNI3, RBBP5, OGFOD2, SAMD10, TSLIG2, ZBTB7B, GCH1, PGGHG, PHF5A, INCENP, MPZL2, LRIG3, NHLRC3, REG3G, AICDA, PSENEN, TTF2, MCC,
PAK4, ZC4H2, STEEP1, PRPSAP2, B4GALNT2, NME8, VASH2, DRAXIN, CHRNA3, OLFM1, HCAR2, YTHDF2, PPP4C, KCNIP1, UAP1L1, TMEM243, MIER1, ZNF622, VARS1, SFN, NUP42, SPRY4, PSMF1, FFAR3, TIMM10,
BEND5, TMEM61, BRF2, RAD17, TRIM29, RNF144A, TCF7L1, C1orf174, AGTRAP, ZCCHC17, TPCN2, RPRD1B, TMEM80, DNAJC5B, MRGPRX1, CCDC28B, NFATC1, CASP14, GPR160, FCGR2A, HEPACAM2, ATXN7, DFFA, MCPH1, STYXL1,
PCDHA12, TEKTL1, NOS2, FMO3, OR10V1, ATP7B, RIOK1, TBCB, SIAH1, PCDHGB1, PM20D2, SFRP2, SYT13, NKIRAS2, ACTL7B, PPP3R2, SOWAHB, MAB21L2, C1orf52, CHRNE, ZNF750, LOX, BPIFA1, EVA1A, SLC8B1,
SH2D1A, PLSCR5, PAH, HAPSTR1, THAP1, PHOSPHO2, PDCD2L, AIFM1, CYP1B1, CCDC120, GLDN, PSMG3, ADCY8, TLCD3B, GIMAP1-GIMAP5, TESPA1, CLDND2, MUL1, CYP4F8, SH2D4A, TMED9, TOM1L2, SHCBP1, TAF9B, OR1M1,
NGRN, BMPR1B, GPR179, ERICH6B, C6orf163, LAIR1, LIPI, LAYN, F13B, SMPX, GID4, CCDC71L, CARNMT1, DUSP3, GSDMA, MAPKAP1, FAM163A, APOC2, UTF1, FAM221B, HAT1, ZNF251, EPGN, OR7A17, TAF1D,
CABP4, RTTN, MORF4L1, TMEM169, CCL17, TMEM127, CTF1, PSMG2, CD40LG, DGAT1, IGF1R, KIRREL2, PLEKHM2, WDHD1, POP7, ADGRE5, KCNJ11, TUBGCP6, RABGAP1, MS4A7, FUT7, ZBTB25, AKAP10, NUDCD2, RABL3,
ABHD17A, FAM228A, TRAF5, HORMAD1, SLC23A2, SRP68, ACER1, MARCHF1, TMEM121, RSPO1, DNA2, SMARCD2, SLC37A4, KLF3, PIP4P1, ITGA7, HCK, CAPRIN2, CLCN7, SLC11A2, CHCHD1, LRRC20, DPM2, SH2D3C, ATPAF2,
VWA5A, OR52L1, EDDM3B, TRIM31, UFC1, POMT1, TMEM106A, SETD7, GPR15, REPS1, LGALS2, NUDT4, EOMES, ANXA1, NHLRC2, DET1, RGMA, DLX5, ELP1, DHRS7C, TNNT1, PABPC4L, SASS6, CREG2, EMC6,
CHRNA9, IRAK3, OR13A1, WNT8B, LPCAT1, GRM6, RAB39A, SIX6, CDC42EP5, PDCD1, CETN3, PSMC2, LRP4, C11orf52, MXD3, H1-3, TMED10, TPST2, CENPQ, PPEF1, POLR3G, OR1Q1, DLGAP5, PPA1, PIP4P2,
ALG10, PFDN4, GRHL2, KNOP1, GTSE1, ZNF367, PRODH2, NRN1, GGCT, DLST, PLD5, SEZ6L2, PIR, MYB, IKBIP, LZTFL1, ABT1, SFR1, STMN3, SNX19, TMF1, ANKRD33, LRIF1, ZFAND2A, FOLR2,
SMC6, BICRA, THRSP, APOL6, CDCA4, RHOJ, LRG1, NALF1, NTM, VCPKMT, RINT1, ZNF8, BEST1, SCFD1, GPC2, TTLL10, OR6S1, ZYX, PBDC1, THEMIS, SPECC1, DPT, TUBB3, VAV1, SDAD1,
DIP2B, MIA2, TSHB, ZBTB5, P2RY10, RGS19, MISO1, AIMP1, DUSP7, PGLYRP2, PCDHB11, MMP25, LRRC8C, PRRX2, KCNE3, ADAMTSL4, TMEM165, CHORDC1, PPP1R3F, TSPAN11, DDIT3, TONSL, WNT7A, TRAPPC2, SCRN2,
KCNJ8, GCM1, TEDC1, CHPT1, TM9SF4, TRIM56, CRBN, VEGFD, ADPRM, MGA, BORCS7, CLASP1, PTPN14, INSL6, ANXA5, SCAPER, CCDC110, SUOX, DCX, RHOH, UBE2V1, PCYOX1L, TLL2, SPAG1, SPATA3,
AIFM3, SLC25A39, RBPJ, NIPA2, KASH5, YRDC, ARHGEF1, UBE2E2, CTRL, MOB3B, GPATCH11, CPSF2, HACD1, IDE, HYLS1, SLC47A1, PAPPA2, SNAP91, CREB3L1, KIAA0040, UBA3, GTF2B, ARHGAP12, C3orf52, PELI2,
MAP3K20, NDUFV1, PCDHA6, SH3TC1, TEX11, NCOA4, PROP1, CXXC5, PARP10, PATL2, PPP1R21, FITM1, HADH, RUSC1, SCNM1, MROH6, WDR25, MGAT5, HAS2, MTA2, CRYGN, TMEM163, UNC13C, MEX3C, DNTTIP2,
TMEM260, DSTN, CTIF, GTPBP8, TLCD4, RNASE1, IMPDH1, PRDM11, TOPORS, LNPEP, HHAT, CA8, ZNF276, NRG3, TMEM60, KCNIP4, FGF19, KLHL12, SENP5, ZSCAN30, LAMC3, MRPL48, TMEM87A, TPRA1, NR4A2,
PLEKHM3, SLC38A2, HAS1, SCAND1, STK33, APCS, PIGH, ABCF2, RAD51B, UROD, UFSP2, RADX, PLAAT3, ANAPC1, IRF2, IL17RC, LEPROTL1

Gene set: amygdalo-striatal transition
